MNX1 (motor neuron and pancreas homeobox 1)
Homo sapiens, ChEA3, ARCHS4 co-expression library

Content: the 300 genes whose expression follows the factor's most closely across public RNA-seq samples

Co-expressed genes (300):
ZNF703, MAZ, MAFA, CDT1, ERO1B, FOXC1, ZNF768, ZNF598, ZNF503, SLC25A10, SLC30A8, INS, PDX1, HOXD13, ABCC8, SAMD11, FBRSL1, UCN3, GNAS, HOXC4, SCGN, ALYREF, SAPCD2, SF3A2, PGAM5,
DUS1L, IRF2BP1, AXIN1, H2AX, MTA1, IRAK1, REPIN1, IRS4, UBE2M, SCG5, UBE2S, ELAPOR1, CAMSAP3, E2F1, CLUH, PTPRN, PAK4, TPD52, KRT8P27, PKN3, NKX2-2, ZNF512B, CPE, ATAD3A, U2AF2,
HNRNPL, NRARP, EPCAM, OR10AH1P, FBXL19, RECQL4, LMNB2, UNC93B8, TRIM28, LSR, MYBL2, LLGL2, RPS2, GSE1, MYO5B, PLCXD3, CHERP, EEF2, SETD1A, MANEAL, PCSK2, HOXB9, SCRIB, SSR4, CHGA,
PRRC2A, CAPN15, ZNF282, PCSK1N, CDKN2A, PLEKHG5, PFKFB2, ST6GALNAC6, HES4, NKX6-1, HOXB6, TRAP1, SYNGR4, NEUROD1, CHGB, TMUB1, HCFC1, SLC4A2, ARHGEF16, SACK1H, HNRNPAB, NOC2L, MYBBP1A, ACLY, RNF40,
THOP1, PKMYT1, INCENP, SLC2A4RG, HMX1, VWA5B2, SCAF1, SLC7A1, FXYD2, STARD10, CDC42BPG, LARP1, INSM1, ARFGEF3, RAC3, PCBD1, TBX1, PRPF19, SLC1A5, CICP5, DDX11, ISL1, HOXA11, VARS1, HADH,
SREBF1, MYH14, POLE, SPINT2, GAS2L1, MAPK13, MDC1, PAX6, NANOGP7, GCN1, CSNK1E, ZMYND19, HNRNPUL1, TPRN, USH1C, SLC7A2, RAI1, ISL2, DDX54, LRRC45, HEPACAM2, AKT1S1, ADCYAP1, CHCHD10, DAZAP1,
WDR5, FKBP4, H1-10, TTC39A, RPL8, FOXP4, ZNF777, EIF4G1, TTR, KRT8, CARM1, KCNK16, KDELR1, ENTR1, GTF3C1, ENTREP3, DVL1, TM4SF4, GCG, CBX6, TTLL12, DUX4L37, PTGES2, SYT7, TMEM238,
SCG3, SSTR3, NUP210, FBRS, KLHL15, CASR, ESRP2, ZNF664, SIPA1L3, NALF2, ZNF787, SMARCD2, CDC50B, SENP3, HOOK1, MBD3, CDC25A, BCOR, ERF, LRP5, RAP1GAP2, RNF187, RBBP8NL, LONP1, DYNC2I2,
FASN, CBX4, RANGAP1, TONSL, KCNH6, NR2F6, PCSK1, GJD3, HDGF, FFAR1, CEP170B, SNAPC4, G6PC2, INS-IGF2, PCNX3, MYO1D, CCDC85C, KDM5C, RABL6, TAOK2, POLD1, CBX8, SMG5, CACNA1H, RAVER1,
HID1, KLF16, TICRR, TMEM141, PYCR1, ESPL1, SSRP1, CENPB, JAG2, SRCAP, SCG2, CLDN3, SMC1A, EIF3B, HOXC11, TSSK5P, HOXD11, PIK3R2, DUX4L17, FAM222A, ITPR3, IAPP, SF3B2, CMTM4, UBE3C,
MGAT4B, PRPF8, VWA1, COMTD1, HOXA5, HASPIN, MRPL4, SLC25A1, MAP7D2, PARM1, LRP3, GCK, GOLGA2P7, ARHGAP39, PSMD3, KIF12, STRN4, DHX37, POM121, NHSL3, CHTF18, BOP1, GPRIN1, HOXC6, NACC1,
INTS1, KIFC1, POLRMT, PAPSS2, CDC42EP1, AKT1, WNT4, QPCT, EIF5A, ANKRD52, CLDN7, JPT2, ST14, BRD2, PES1, PKP3, AP3D1, HOXD10, SLC7A8, XRCC3, AHCY, PKD1P1, PELP1, PRSS46P, KRT18
